regulation of heart contraction
Homo sapiens, Harmonizome dataset GO Biological Process Annotations 2015

Any process that modulates the frequency, rate or extent of heart contraction. Heart contraction is the process in which the heart decreases in volume in a characteristic way to propel blood through the body. (Gene Ontology, GO_0008016)

Link: http://amigo.geneontology.org/amigo/term/GO:0008016
Set type: biological process

Genes (141):
- MYL3 (myosin light chain 3)
- HSPB7 (heat shock protein family B (small) member 7)
- KCNIP2 (potassium voltage-gated channel interacting protein 2)
- GSTO1 (glutathione S-transferase omega 1)
- THRA (thyroid hormone receptor alpha)
- AGTR2 (angiotensin II receptor type 2)
- GRK2 (G protein-coupled receptor kinase 2)
- PDE5A (phosphodiesterase 5A)
- ATP2B4 (ATPase plasma membrane Ca2+ transporting 4)
- S100A1 (S100 calcium binding protein A1)
- SPTBN4 (spectrin beta, non-erythrocytic 4)
- JAK2 (Janus kinase 2)
- NKX2-5 (NK2 homeobox 5)
- POPDC1 (popeye domain cAMP effector 1)
- MYL4 (myosin light chain 4)
- CACNA1H (calcium voltage-gated channel subunit alpha1 H)
- BMP10 (bone morphogenetic protein 10)
- CTNNA3 (catenin alpha 3)
- SCN5A (sodium voltage-gated channel alpha subunit 5)
- MYH6 (myosin heavy chain 6)
- NOS3 (nitric oxide synthase 3)
- IRX5 (iroquois homeobox 5)
- CACNA1B (calcium voltage-gated channel subunit alpha1 B)
- NPPA (natriuretic peptide A)
- DSG2 (desmoglein 2)
- ANK2 (ankyrin 2)
- CACNA1D (calcium voltage-gated channel subunit alpha1 D)
- SCN3B (sodium voltage-gated channel beta subunit 3)
- HRC (histidine rich calcium binding protein)
- SCN1B (sodium voltage-gated channel beta subunit 1)
- ATP1A1 (ATPase Na+/K+ transporting subunit alpha 1)
- KCNE2 (potassium voltage-gated channel subfamily E regulatory subunit 2)
- ADRA1B (adrenoceptor alpha 1B)
- FKBP1B (FKBP prolyl isomerase 1B)
- PDE4B (phosphodiesterase 4B)
- CELF2 (CUGBP Elav-like family member 2)
- SNTA1 (syntrophin alpha 1)
- SEMA3A (semaphorin 3A)
- SMAD7 (SMAD family member 7)
- GLRX3 (glutaredoxin 3)
- ATP2A2 (ATPase sarcoplasmic/endoplasmic reticulum Ca2+ transporting 2)
- SRI (sorcin)
- SCN10A (sodium voltage-gated channel alpha subunit 10)
- KCNJ12 (potassium inwardly rectifying channel subfamily J member 12)
- SP4 (Sp4 transcription factor)
- P2RX4 (purinergic receptor P2X 4)
- OXT (oxytocin/neurophysin I prepropeptide)
- CLIC2 (CLIC family member 2)
- GSK3A (glycogen synthase kinase 3 alpha)
- SPX (spexin hormone)
- PRKACA (protein kinase cAMP-activated catalytic subunit alpha)
- CYP2J2 (cytochrome P450 family 2 subfamily J member 2)
- PDE4D (phosphodiesterase 4D)
- MYBPC3 (myosin binding protein C3)
- YWHAE (tyrosine 3-monooxygenase/tryptophan 5-monooxygenase activation protein epsilon)
- CCN2 (cellular communication network factor 2)
- PIK3CG (phosphatidylinositol-4,5-bisphosphate 3-kinase catalytic subunit gamma)
- SLC9A1 (solute carrier family 9 member A1)
- CAV3 (caveolin 3)
- HEY2 (hes related family bHLH transcription factor with YRPW motif 2)
- AKAP9 (A-kinase anchoring protein 9)
- ADORA3 (adenosine A3 receptor)
- CAMK2D (calcium/calmodulin dependent protein kinase II delta)
- DMD (dystrophin)
- DES (desmin)
- POPDC2 (popeye domain cAMP effector 2)
- ADRB1 (adrenoceptor beta 1)
- KCNE5 (potassium voltage-gated channel subfamily E regulatory subunit 5)
- HCN4 (hyperpolarization activated cyclic nucleotide gated potassium channel 4)
- TGFB2 (transforming growth factor beta 2)
- KCNA5 (potassium voltage-gated channel subfamily A member 5)
- KCNQ1 (potassium voltage-gated channel subfamily Q member 1)
- SCN4B (sodium voltage-gated channel beta subunit 4)
- UCN (urocortin)
- GATA4 (GATA binding protein 4)
- CAV1 (caveolin 1)
- KCNG2 (potassium voltage-gated channel modifier subfamily G member 2)
- STC1 (stanniocalcin 1)
- EDN2 (endothelin 2)
- GPD1L (glycerol-3-phosphate dehydrogenase 1 like)
- ADM (adrenomedullin)
- IFNG (interferon gamma)
- KCNJ2 (potassium inwardly rectifying channel subfamily J member 2)
- TNNT2 (troponin T2, cardiac type)
- EDN1 (endothelin 1)
- ATP1B1 (ATPase Na+/K+ transporting subunit beta 1)
- HDAC4 (histone deacetylase 4)
- DSP (desmoplakin)
- FXYD1 (FXYD domain containing ion transport regulator 1)
- SCN2B (sodium voltage-gated channel beta subunit 2)
- GNAO1 (G protein subunit alpha o1)
- JUP (junction plakoglobin)
- DRD2 (dopamine receptor D2)
- NOS1AP (nitric oxide synthase 1 adaptor protein)
- SREBF1 (sterol regulatory element binding transcription factor 1)
- SLC8A1 (solute carrier family 8 member A1)
- MC3R (melanocortin 3 receptor)
- CACNA1G (calcium voltage-gated channel subunit alpha1 G)
- EPAS1 (endothelial PAS domain protein 1)
- GSTM2 (glutathione S-transferase mu 2)
- RYR2 (ryanodine receptor 2)
- GLP1R (glucagon like peptide 1 receptor)
- ADA (adenosine deaminase)
- HOPX (HOP homeobox)
- GAA (alpha glucosidase)
- DMPK (DM1 protein kinase)
- RANGRF (RAN guanine nucleotide release factor)
- CSRP3 (cysteine and glycine rich protein 3)
- MYH7 (myosin heavy chain 7)
- AVPR1A (arginine vasopressin receptor 1A)
- ADRA1D (adrenoceptor alpha 1D)
- CACNA1C (calcium voltage-gated channel subunit alpha1 C)
- PLN (phospholamban)
- FOXN4 (forkhead box N4)
- PKP2 (plakophilin 2)
- TAC1 (tachykinin precursor 1)
- UTS2 (urotensin 2)
- RNF207 (ring finger protein 207)
- PRKCA (protein kinase C alpha)
- KCNH2 (potassium voltage-gated channel subfamily H member 2)
- NOS1 (nitric oxide synthase 1)
- CALCA (calcitonin related polypeptide alpha)
- IL2 (interleukin 2)
- KCNE1 (potassium voltage-gated channel subfamily E regulatory subunit 1)
- TPM1 (tropomyosin 1)
- MEF2A (myocyte enhancer factor 2A)
- RGS2 (regulator of G protein signaling 2)
- CASQ2 (calsequestrin 2)
- NPFF (neuropeptide FF-amide peptide precursor)
- ADORA1 (adenosine A1 receptor)
- ATP1A2 (ATPase Na+/K+ transporting subunit alpha 2)
- TH (tyrosine hydroxylase)
- TRPM4 (transient receptor potential cation channel subfamily M member 4)
- ADRA1A (adrenoceptor alpha 1A)
- DSC2 (desmocollin 2)
- THRB (thyroid hormone receptor beta)
- GJA5 (gap junction protein alpha 5)
- TACR3 (tachykinin receptor 3)
- EDN3 (endothelin 3)
- CHRM2 (cholinergic receptor muscarinic 2)
- HBEGF (heparin binding EGF like growth factor)
